# Multifocal atrial tachycardia

Organism: Homo sapiens
Source: Human Phenotype Ontology gene annotations

Multifocal atrial tachycardia is a rare supraventricular arrhythmia in neonates and young infants that is characterized by multiple P waves with varying P wave morphology and is usually asymptomatic.

Genes with this phenotype in their diseases (1):
- LMOD2 (leiomodin 2): cardiomyopathy, dilated, 2G (OMIM:619897, 1/2)

Identifier: HP:0011701
Synonyms: Chaotic atrial tachycardia; Ectopic atrial tachycardia
Parent terms: is a Atrial arrhythmia
